Organism: Rattus norvegicus
Source: Gene Ontology annotations
Aspect: biological process
Evidence codes: ISO sequence orthology

Genes annotated directly (1):
- Ascl1 (achaete-scute family bHLH transcription factor 1): acts upstream of or within, ISO

GO term: carotid body glomus cell differentiation
The process in which a relatively unspecialized cell acquires specialized structural and/or functional features of a glomus cell of the carotid body. The carotid body is a specialized chemosensory organ that helps respond to hypoxia.
Identifier: GO:0061103
Parent terms: is a neuroendocrine cell differentiation; part of animal organ development
